Organism: Homo sapiens
Source: Rat Genome Database Pathway Ontology annotations
Evidence codes: IEA electronic annotation

Genes annotated directly: IEA from KEGG (16):
- CYP8B1 (cytochrome P450 family 8 subfamily B member 1)
- CYP39A1 (cytochrome P450 family 39 subfamily A member 1)
- CH25H (cholesterol 25-hydroxylase)
- SCP2 (sterol carrier protein 2)
- AMACR (alpha-methylacyl-CoA racemase)
- CYP7B1 (cytochrome P450 family 7 subfamily B member 1)
- CYP46A1 (cytochrome P450 family 46 subfamily A member 1)
- CYP27A1 (cytochrome P450 family 27 subfamily A member 1)
- CYP7A1 (cytochrome P450 family 7 subfamily A member 1)
- HSD3B7 (hydroxy-delta-5-steroid dehydrogenase, 3 beta- and steroid delta-isomerase 7)
- BAAT (bile acid-CoA:amino acid N-acyltransferase)
- SLC27A5 (solute carrier family 27 member 5)
- HSD17B4 (hydroxysteroid 17-beta dehydrogenase 4)
- AKR1C4 (aldo-keto reductase family 1 member C4)
- AKR1D1 (aldo-keto reductase family 1 member D1)
- ACOX2 (acyl-CoA oxidase 2)

Pathway: primary bile acid biosynthetic pathway
Primary bile acids, cholic and  chenodeoxycholic acids, are derived from cholesterol in the liver. Upon conjugation with glycine or taurine they can be secreted into the intestine.
Identifier: PW:0001060
Parent terms: is a bile acid biosynthetic pathway
